Organism: Homo sapiens
Source: Gene Ontology annotations
Aspect: biological process
Evidence codes: IMP mutant phenotype

Genes annotated directly (1):
- LYN (LYN proto-oncogene, Src family tyrosine kinase): involved in, IMP PMID:11435302

GO term: positive regulation of mast cell proliferation
Any process that activates or increases the rate or extent of mast cell proliferation.
Identifier: GO:0070668
Synonyms: up regulation of mast cell proliferation; up-regulation of mast cell proliferation; upregulation of mast cell proliferation
Parent terms: is a positive regulation of leukocyte proliferation; is a regulation of mast cell proliferation
Regulates: positively regulates mast cell proliferation
